transmembrane protein transporter activity
Escherichia coli K-12, Gene Ontology annotations

Enables the transfer of a protein from one side of a membrane to the other.

Identifier: GO:0008320
Synonyms: protein transmembrane transporter activity
Parent terms: is a macromolecule transmembrane transporter activity; is a protein transporter activity
Child terms with annotated genes: proton motive force dependent protein transmembrane transporter activity (3); protein-transporting ATPase activity (5)
Aspect: molecular function
Evidence codes: IBA biological aspect of ancestor; IDA direct assay; IEA electronic annotation; IGI genetic interaction; IMP mutant phenotype; NAS non-traceable author statement

Genes annotated directly (7):
- secY (Sec translocon subunit SecY): enables, IDA PMID:1531482; IDA PMID:2139227; IDA PMID:2167176; IDA PMID:3017993; 2 more
- tatC (twin arginine protein translocation system - TatC protein): enables, IMP PMID:9660752; IEA
- tatE (twin arginine protein translocation system - TatE protein): enables, IGI with tatA PMID:9649434; IBA; IEA
- tatA (twin arginine protein translocation system - TatA protein): enables, IGI with tatE PMID:9649434; IBA; IEA
- secG (Sec translocon subunit SecG): contributes to, IBA | enables, IDA PMID:7650029
- tatB (twin arginine protein translocation system - TatB protein): enables, IEA
- secE (Sec translocon subunit SecE): enables, IDA PMID:7650029; IEA; IBA

Complexes and other annotated entities (1):
- Curli secretion complex: enables, NAS PMID:30018113

Further genes annotated to more specific terms (4):
secD, secA, secF, gspE
